Organism: Homo sapiens
Source: MSigDB 2026.2.Hs, GO biological process

Members (32):
- TMED2 (transmembrane p24 trafficking protein 2)
- DCAF13 (DDB1 and CUL4 associated factor 13)
- STC2 (stanniocalcin 2)
- ADCY7 (adenylate cyclase 7)
- PRNP (prion protein (Kanno blood group))
- VDR (vitamin D receptor)
- GHRL (ghrelin and obestatin prepropeptide)
- ACE2 (angiotensin converting enzyme 2)
- KLF1 (KLF transcription factor 1)
- STOX2 (storkhead box 2)
- TPPP3 (tubulin polymerization promoting protein family member 3)
- RGS2 (regulator of G protein signaling 2)
- PARP2 (poly(ADP-ribose) polymerase 2)
- PTN (pleiotrophin)
- HAVCR2 (hepatitis A virus cellular receptor 2)
- AGRP (agouti related neuropeptide)
- APOL2 (apolipoprotein L2)
- NPFF (neuropeptide FF-amide peptide precursor)
- STC1 (stanniocalcin 1)
- ANGPT2 (angiopoietin 2)
- NDRG3 (NDRG family member 3)
- SPP1 (secreted phosphoprotein 1)
- TCF23 (transcription factor 23)
- DSG1 (desmoglein 1)
- IHH (Indian hedgehog signaling molecule)
- GHSR (growth hormone secretagogue receptor)
- LGALS9 (galectin 9)
- BSG (basigin (Ok blood group))
- PPARD (peroxisome proliferator activated receptor delta)
- PARP1 (poly(ADP-ribose) polymerase 1)
- NDP (norrin cystine knot growth factor NDP)
- PTGFR (prostaglandin F receptor)

Gene set: GOBP_MATERNAL_PROCESS_INVOLVED_IN_FEMALE_PREGNANCY
maternal process involved in female pregnancy
Exact source: GO:0060135
